# omega-amidase activity

Organism: Schizosaccharomyces pombe
Source: Gene Ontology annotations
Aspect: molecular function
Evidence codes: IBA biological aspect of ancestor; ISS sequence or structural similarity

Catalysis of the reaction: a monoamide of a dicarboxylic acid + H2O = a dicarboxylate + NH4+. Substrates include 2-oxosuccinamate and 2-oxoglutaramate, which get converted to oxaloacetate and 2-oxoglutarate, respectively.

Genes annotated directly (2):
- SPOM_SPAC26A3.11 (mitochondrial omega-amidase): enables, IBA
- SPOM_SPCC965.09 (omega-amidase-like protein): enables, ISS

Identifier: GO:0050152
Synonyms: w-amidase activity
Parent terms: is a hydrolase activity, acting on carbon-nitrogen (but not peptide) bonds, in linear amides
